Organism: Caenorhabditis elegans
Source: WormEnrichr library Coexpression Predicted GO Biological Process 2018
Set type: genes predicted for the term from their co-expression with genes already linked to it

Genes (175):
aat-6, act-5, aldo-1, alp-1, aqp-7, art-1, asb-2, asg-1, asg-2, atp-3, atp-5, B0250.5, bckd-1A, bckd-1B, C14B9.10, C34C12.8, C43E11.9, C45E5.1, C47G2.3, cex-2, cox-4, cox-5A, cox-5B, cox-6A, cox-7C,
cpr-5, cpz-2, cri-3, cuc-1, cyc-1, cyc-2.1, cyn-3, daf-22, daf-31, ddp-1, dlc-2, dpm-1, ech-5, ech-7, elo-2, etfa-1, F09E5.3, F37F2.2, F40A3.3, F45H10.2, F49C12.11, F56B3.11, F58F12.1, fkb-2, gas-1,
got-1.2, gpd-2, grd-5, gsto-1, gta-1, haao-1, haf-4, haf-9, har-1, his-71, hpo-8, hrg-4, ife-2, immt-1, isp-1, let-754, lon-3, lon-8, mai-2, mec-5, mev-1, mlc-1, mlc-2, mppa-1, mrpl-11,
mrpl-16, mrpl-20, mrpl-24, mrpl-39, mrpl-41, mrpl-47, mrpl-55, mrps-12, mrps-16, mrps-18B, mrps-6, mrps-7, mtss-1, mup-2, ndab-1, ndab-2, ndua-7, ndub-3, nduf-6, nduf-7, nduf-9, ndus-8, nduv-2, nspg-6, pfd-1,
pfn-2, pfn-3, pgk-1, phb-1, prdx-6, pyp-1, R06C1.4, R07E3.1, R07E4.3, R102.4, R12E2.13, rab-19, romo-1, rpl-11.2, rpl-14, rpl-22, rpl-23A.1, rpl-26, rpl-29, rpl-31, rpl-34, rpl-35, rpl-36, rps-10, rps-14,
rps-15, rps-16, rps-19, rps-27, rps-27A, rps-9, rsl-24D1, sdhb-1, sdhd-1, sec-61.B, sec-61.G, sel-9, skr-3, slc-25A10, slc-36.2, snr-5, sod-1, sod-2, swt-7, T02H6.11, T27E9.2, timm-17B.1, timm-23, tin-10, tin-13,
tin-9.1, tmed-4, tni-3, tomm-20, tomm-7, ubq-2, ucr-1, unc-27, vha-1, vha-14, vha-17, vha-20, vha-4, W04C9.2, wah-1, Y116A8C.30, Y22D7AL.10, Y39B6A.34, Y47D3A.21, Y48A6B.3, Y57E12AL.6, Y82E9BR.3, zip-3, zipt-13, ZK512.4

Set: mitochondrial ATP synthesis coupled electron transport (GO:0042775)
